Organism: Homo sapiens
Source: Human Phenotype Ontology gene annotations

Genes with this phenotype in their diseases (3):
- HNRNPA2B1 (heterogeneous nuclear ribonucleoprotein A2/B1): inclusion body myopathy with early-onset Paget disease with or without frontotemporal dementia 2 (OMIM:615422, 5/5)
- PFN1 (profilin 1): Paget disease of bone 7 (OMIM:621600, 8/15)
- VCP (valosin containing protein): inclusion body myopathy with Paget disease of bone and frontotemporal dementia type 1 (OMIM:167320, 4/5)

Phenotype: Pagetic bone lesion
Paget's disease of bone (PDB) is a chronic progressive metabolic bone disease characterized by abnormal activation of osteoclasts that results in abnormal bone resorption and compensatory osteogenic sclerosis. DB can affect one (monostotic form) or more (polyostotic form) regions of the skeleton, with multiple constitutive symptoms, including bone pain, bone deformity, pathological fracture, tinnitus, hearing loss, vision loss, and osteoarthritis.
Identifier: HP:0034159
Synonyms: Osteitis deformans; Paget bone lesion; Paget disease of bone
Parent terms: is a Abnormal bone structure
